GO term: ribonuclease P RNA binding
Species: Xenopus laevis
Database: Gene Ontology annotations
Description: Binding to RNA subunit of ribonuclease P.
Identifier: GO:0033204
Synonyms: RNase P RNA binding
Parent terms: is a RNA binding
Aspect: molecular function
Evidence codes: IEA electronic annotation

Genes annotated directly: enables, IEA (4):
pop4.L pop5.L pop7.L pop7.S
